# positive regulation of cytokine production (GO:0001819)

Organism: Rattus norvegicus
Source: miEAA, GO Annotations indirect mature

microRNAs (6):
rno-miR-344b-1-3p rno-miR-21-5p rno-miR-1-3p rno-miR-21-3p rno-miR-144-3p rno-miR-542-3p
